Organism: Homo sapiens
Source: Human Phenotype Ontology gene annotations

Genes with this phenotype in their diseases (11):
- SNORD115-1 (small nucleolar RNA, C/D box 115-1): Prader-Willi syndrome (OMIM:176270, 14/244)
- MTM1 (myotubularin 1): X-linked myotubular myopathy (OMIM:310400, 19/39)
- HERC2 (HECT and RLD domain containing E3 ubiquitin protein ligase 2): Prader-Willi syndrome (OMIM:176270, 14/244)
- PWRN1 (Prader-Willi region non-protein coding RNA 1): Prader-Willi syndrome (OMIM:176270, 14/244)
- MAGEL2 (MAGE family member L2): Prader-Willi syndrome (OMIM:176270, 14/244)
- MKRN3 (makorin ring finger protein 3): Prader-Willi syndrome (OMIM:176270, 14/244)
- SNHG14 (small nucleolar RNA host gene 14): Prader-Willi syndrome (OMIM:176270, 14/244)
- MKRN3-AS1 (MKRN3 antisense RNA 1): Prader-Willi syndrome (OMIM:176270, 14/244)
- NPAP1 (nuclear pore associated protein 1): Prader-Willi syndrome (OMIM:176270, 14/244)
- PWAR1 (Prader Willi/Angelman region RNA 1): Prader-Willi syndrome (OMIM:176270, 14/244)
- SNORD116-1 (small nucleolar RNA, C/D box 116-1): Prader-Willi syndrome (OMIM:176270, 14/244)

Further genes annotated to more specific terms (3):
FGFR3, USP9X, PRPS1

Phenotype: Low 5-minute APGAR score
Identifier: HP:0030919
Synonyms: Low five-minute APGAR score
Parent terms: is a Low APGAR score
Child terms with annotated genes: 5-minute APGAR score of 1 (2); 5-minute APGAR score of 5 (1)
